Organism: Rattus norvegicus
Source: Gene Ontology annotations
Aspect: molecular function
Evidence codes: IBA biological aspect of ancestor; IDA direct assay; IEA electronic annotation; IMP mutant phenotype; ISO sequence orthology; ISS sequence or structural similarity; NAS non-traceable author statement

Genes annotated directly (11):
- Slc1a4 (solute carrier family 1 member 4): enables, IEA; ISO
- Slc1a5 (solute carrier family 1 member 5): enables, IBA; ISO
- Slc36a1 (solute carrier family 36 member 1): enables, NAS PMID:11390972; IDA PMID:12598615; NAS PMID:12598615; IEA
- Slc38a2 (solute carrier family 38, member 2): enables, IEA; ISO
- Slc38a5 (solute carrier family 38, member 5): enables, IDA PMID:11698233; IEA
- Slc3a2 (solute carrier family 3 member 2): enables, IMP PMID:9726963; ISO
- Slc6a19 (solute carrier family 6 member 19): enables, ISS; IBA; IEA; ISO
- Slc7a10 (solute carrier family 7 member 10): enables, ISS; IBA; ISO
- Slc7a5 (solute carrier family 7 member 5): enables, IBA; IEA; ISO
- Slc7a8 (solute carrier family 7 member 8): enables, IBA; IEA; ISO
- Slc7a9 (solute carrier family 7 member 9): enables, ISS; IBA; IEA; ISO

Genes annotated directly: enables, IEA (13):
Slc32a1, Slc36a2, Slc36a3, Slc36a4, Slc38a1, Slc38a10, Slc38a11, Slc38a3, Slc38a4, Slc38a6, Slc38a7, Slc38a8, Slc38a9

Genes annotated directly: enables, IBA (5):
Slc1a2, Slc1a3, Slc1a6, Slc1a7, Slc43a2

Genes annotated directly: enables, ISO (4):
- Slc43a1 (solute carrier family 43 member 1)
- Slc6a18 (solute carrier family 6 member 18)
- Slc6a20a (solute carrier family 6 member 20a)
- Slc6a20b (solute carrier family 6 member 20b)

Further genes annotated to more specific terms (13):
Slc25a38, Slc6a5, Slc6a6, Slc7a4, Slc25a12, Slc6a7, Sfxn1, Mfsd12, Slc6a14, Slc25a13, Slc6a15, Slc1a1, Slc6a9

GO term: neutral L-amino acid transmembrane transporter activity
Enables the transfer of neutral L-amino acids from one side of a membrane to the other. Neutral amino acids have side chains with no charge at pH 7.3.
Identifier: GO:0015175
Synonyms: neutral amino acid transmembrane transporter activity
Parent terms: is a amino acid transmembrane transporter activity
Child terms with annotated genes: 3-sulfino-L-alanine: proton, glutamate antiporter activity (2); beta-alanine transmembrane transporter activity (2); neutral L-amino acid:sodium symporter activity (9); L-valine transmembrane transporter activity (1); L-asparagine transmembrane transporter activity (8); L-glutamine transmembrane transporter activity (8); glycine transmembrane transporter activity (13); L-isoleucine transmembrane transporter activity (2); L-leucine transmembrane transporter activity (8); L-proline transmembrane transporter activity (8); L-threonine transmembrane transporter activity (1); alanine transmembrane transporter activity (18); L-cysteine transmembrane transporter activity (3); neutral L-amino acid:sodium:chloride symporter activity (1); broad specificity neutral L-amino acid:basic L-amino acid antiporter activity (1)
